# increased right ventricle systolic pressure

Organism: Mus musculus
Source: Mouse Genome Informatics, Mammalian Phenotype annotations of single-gene genotypes

increase in the pressure in the right ventricle as the heart contracts and pumps blood into the arteries

Genes whose perturbation gives this phenotype (9):
- Vip (vasoactive intestinal polypeptide): Vip<tm1Clw>/Vip<tm1Clw> PMID:17309917
- S100a1 (S100 calcium binding protein A1): S100a1<tm1Jhh>/S100a1<tm1Jhh> PMID:25395393
- Ada (adenosine deaminase): Ada<tm1Mw>/Ada<tm1Mw> PMID:23855769
- Sod3 (superoxide dismutase 3, extracellular): Sod3<tm1Svp>/Sod3<tm1Svp> PMID:25085920
- Cavin1 (caveolae associated 1): Cavin1<tm1Pfp>/Cavin1<tm1Pfp> PMID:24303100
- Erg (ETS transcription factor): Erg<tm1.1Path>/Erg<tm1.1Path> PMID:25062690
- Slc6a4 (solute carrier family 6 (neurotransmitter transporter, serotonin), member 4): Slc6a4<tm1Kpl>/Slc6a4<tm1Kpl> PMID:10841514
- Adora2a (adenosine A2a receptor): Adora2a<tm1Jfc>/Adora2a<tm1Jfc> PMID:20938208
- Bmpr2 (bone morphogenetic protein receptor type 2): Bmpr2<tm1Mmue>/Bmpr2<+> PMID:26076038

Identifier: MP:0010758
Synonyms: increased right ventricular systolic pressure
Parent terms: is a abnormal heart right ventricle pressure
